Organism: Homo sapiens
Source: Human Phenotype Ontology gene annotations
Further genes annotated only to more specific terms: 1537

Genes with this phenotype in their diseases (43):
- BRCA2 (BRCA2 DNA repair associated): Fanconi anemia (ORPHA:84, very frequent)
- RFWD3 (ring finger and WD repeat domain 3): Fanconi anemia (ORPHA:84, very frequent)
- ABHD5 (abhydrolase domain containing 5, lysophosphatidic acid acyltransferase): Dorfman-Chanarin disease (OMIM:275630)
- PALB2 (partner and localizer of BRCA2): Fanconi anemia (ORPHA:84, very frequent)
- RAD51C (RAD51 paralog C): Fanconi anemia (ORPHA:84, very frequent)
- MPL (MPL proto-oncogene, thrombopoietin receptor): Primary myelofibrosis (ORPHA:824, frequent)
- FANCD2 (FA complementation group D2): Fanconi anemia (ORPHA:84, very frequent)
- FANCB (FA complementation group B): Fanconi anemia (ORPHA:84, very frequent)
- BCR (BCR activator of RhoGEF and GTPase): Chronic myeloid leukemia (ORPHA:521, frequent)
- ALG1 (ALG1 chitobiosyldiphosphodolichol beta-mannosyltransferase): ALG1-CDG (ORPHA:79327, frequent)
- FAAP100 (FA core complex associated protein 100): Fanconi anemia (ORPHA:84, very frequent)
- CYP2A6 (cytochrome P450 family 2 subfamily A member 6): coumarin resistance (OMIM:122700)
- FIG4 (FIG4 phosphoinositide 5-phosphatase): Yunis-Varon syndrome (OMIM:216340)
- FANCC (FA complementation group C): Fanconi anemia (ORPHA:84, very frequent)
- UBE2T (ubiquitin conjugating enzyme E2 T): Fanconi anemia (ORPHA:84, very frequent)
- RAD51 (RAD51 recombinase): Fanconi anemia (ORPHA:84, very frequent)
- MAD2L2 (mitotic arrest deficient 2 like 2): Fanconi anemia (ORPHA:84, very frequent)
- CYP2C9 (cytochrome P450 family 2 subfamily C member 9): coumarin resistance (OMIM:122700)
- SLX4 (SLX4 structure-specific endonuclease subunit): Fanconi anemia (ORPHA:84, very frequent)
- CALR (calreticulin): Primary myelofibrosis (ORPHA:824, frequent)
- ABL1 (ABL proto-oncogene 1, non-receptor tyrosine kinase): Chronic myeloid leukemia (ORPHA:521, frequent)
- EFL1 (elongation factor like GTPase 1): Shwachman-Diamond syndrome (ORPHA:811, very frequent)
- FANCI (FA complementation group I): Fanconi anemia (ORPHA:84, very frequent)
- FANCF (FA complementation group F): Fanconi anemia (ORPHA:84, very frequent)
- VKORC1 (vitamin K epoxide reductase complex subunit 1): coumarin resistance (OMIM:122700)
- MPO (myeloperoxidase): myeloperoxidase deficiency (OMIM:254600)
- RUNX1 (RUNX family transcription factor 1): Chronic myeloid leukemia (ORPHA:521, frequent)
- FANCA (FA complementation group A): Fanconi anemia (ORPHA:84, very frequent)
- SBDS (SBDS ribosome maturation factor): Shwachman-Diamond syndrome (ORPHA:811, very frequent)
- ALG3 (ALG3 alpha-1,3- mannosyltransferase): ALG3-CDG (ORPHA:79321, occasional)
- FANCE (FA complementation group E): Fanconi anemia (ORPHA:84, very frequent)
- BRIP1 (BRCA1 interacting DNA helicase 1): Fanconi anemia (ORPHA:84, very frequent)
- FANCG (FA complementation group G): Fanconi anemia (ORPHA:84, very frequent)
- TET2 (tet methylcytosine dioxygenase 2): Primary myelofibrosis (ORPHA:824, frequent)
- BRCA1 (BRCA1 DNA repair associated): Fanconi anemia (ORPHA:84, very frequent)
- CARD9 (caspase recruitment domain family member 9): predisposition to invasive fungal disease due to CARD9 deficiency (OMIM:212050)
- ERCC4 (ERCC excision repair 4, endonuclease catalytic subunit): Fanconi anemia (ORPHA:84, very frequent)
- ATRX (ATRX chromatin remodeler): intellectual disability-hypotonic facies syndrome, X-linked, 1 (OMIM:309580)
- JAK2 (Janus kinase 2): Primary myelofibrosis (ORPHA:824, frequent)
- XRCC2 (X-ray repair cross complementing 2): Fanconi anemia (ORPHA:84, very frequent)
- FANCM (FA complementation group M): Fanconi anemia (ORPHA:84, very frequent)
- FANCL (FA complementation group L): Fanconi anemia (ORPHA:84, very frequent)
- DNAJC21 (DnaJ heat shock protein family (Hsp40) member C21): Shwachman-Diamond syndrome (ORPHA:811, very frequent)

Phenotype: Abnormality of blood and blood-forming tissues
An abnormality of the hematopoietic system.
Identifier: HP:0001871
Synonyms: Abnormality of the haematopoietic system; Abnormality of the hematopoietic system; Haematological abnormality; Hematological abnormality
Parent terms: is a Phenotypic abnormality
Child terms with annotated genes: Abnormality of thrombocytes (502); Abnormal erythrocyte morphology (750); Abnormal leukocyte morphology (663); Abnormal bleeding (559); Abnormality of coagulation (238); Abnormal thrombosis (212); Extramedullary hematopoiesis (21); Hematological neoplasm (299); Abnormal bone marrow cell morphology (245); Abnormal erythrocyte physiology (15); Abnormal leukocyte physiology (350)
